Organism: Sus scrofa
Source: Gene Ontology annotations
Aspect: biological process
Evidence codes: IEA electronic annotation

Genes annotated directly (1):
- GLA (galactosidase alpha): involved in, IEA

Further genes annotated to more specific terms (12):
- GALC (galactosylceramidase)
- GBA1 (glucosylceramidase beta 1)
- GBA2 (glucosylceramidase beta 2)
- GBA3 (glucosylceramidase beta 3)
- GLB1 (galactosidase beta 1)
- GM2A (ganglioside GM2 activator)
- HEXA (hexosaminidase subunit alpha)
- HEXB (hexosaminidase subunit beta)
- NEU1 (neuraminidase 1)
- NEU2 (neuraminidase 2)
- NEU3 (neuraminidase 3)
- NEU4 (neuraminidase 4)

GO term: glycosphingolipid catabolic process
The chemical reactions and pathways resulting in the breakdown of glycosphingolipid, a compound with residues of sphingoid and at least one monosaccharide.
Identifier: GO:0046479
Synonyms: glycosphingolipid breakdown; glycosphingolipid catabolism; glycosphingolipid degradation
Parent terms: is a glycosphingolipid metabolic process; is a glycolipid catabolic process; is a sphingolipid catabolic process
Child terms with annotated genes: ganglioside catabolic process (8); glycosylceramide catabolic process (4)
